Set: STING mediated induction of host immune responses
Species: Homo sapiens
Database: Harmonizome dataset Reactome Pathways
Link: http://www.reactome.org/PathwayBrowser/#/R-HSA-1834941
Set type: pathway
Association: protein-pathway associations from curated pathways
Measurement: association by literature curation

Genes (16):
- XRCC6 (X-ray repair cross complementing 6)
- DTX4 (deltex E3 ubiquitin ligase 4)
- STING1 (stimulator of interferon response cGAMP interactor 1)
- CGAS (cyclic GMP-AMP synthase)
- STAT6 (signal transducer and activator of transcription 6)
- ZBP1 (Z-DNA binding protein 1)
- MRE11 (MRE11 double strand break repair nuclease)
- PRKDC (protein kinase, DNA-activated, catalytic subunit)
- IRF3 (interferon regulatory factor 3)
- DDX41 (DEAD-box helicase 41)
- TBK1 (TANK binding kinase 1)
- TRIM21 (tripartite motif containing 21)
- XRCC5 (X-ray repair cross complementing 5)
- NLRP4 (NLR family pyrin domain containing 4)
- TREX1 (three prime repair exonuclease 1)
- IFI16 (interferon gamma inducible protein 16)
